abnormal insulin secretion
Mus musculus, Mouse Genome Informatics, Mammalian Phenotype annotations of single-gene genotypes

anomaly in the production or release of the hormone secreted by beta cells of the pancreas that promotes glucose utilization, protein synthesis, and the formation and storage of neutral lipids

Identifier: MP:0003564
Parent terms: is a abnormal glucose homeostasis; is a abnormal pancreatic beta cell physiology; is a abnormal endocrine pancreas secretion
Child terms with annotated genes: increased insulin secretion (47); decreased insulin secretion (105)

Genes whose perturbation gives this phenotype (15):
- Lepr (leptin receptor): Lepr<tm5Mgmj>/Lepr<tm5Mgmj> PMID:24024119
- Rapgef4 (Rap guanine nucleotide exchange factor (GEF) 4): Rapgef4<tm1.1Sse>/Rapgef4<tm1.1Sse> PMID:18040047
- Eif2ak3 (eukaryotic translation initiation factor 2 alpha kinase 3): Eif2ak3<tm1Drc>/Eif2ak3<tm1Drc> PMID:11997520
- Stat4 (signal transducer and activator of transcription 4): Stat4<tm1Gru>/Stat4<tm1Gru> PMID:15041039
- Gck (glucokinase): Gck<tm2Mgn>/Gck<+> PMID:17353190; Gck<tm3Mgn>/Gck<+> PMID:17353190; Gck<tm3Mgn>/Gck<tm3Mgn> PMID:17353190
- Gast (gastrin): Gast<tm1(INS)Ez>/Gast<+> PMID:15731364
- Lep (leptin): Lep<ob>/Lep<ob> PMID:7835283
- Abcc8 (ATP-binding cassette, sub-family C member 8): Abcc8<tm1Jbry>/Abcc8<tm1Jbry> PMID:12035032
- Mirc36: Mirc36<tm1.1Jcav>/Mirc36<+> PMID:25124681
- Gjd2 (gap junction protein, delta 2): Gjd2<tm1Kwi>/Gjd2<tm1Kwi> PMID:17395748
- Snap25 (synaptosomal-associated protein 25): Snap25<tm1.1Bark>/Snap25<tm1.1Bark> PMID:26195742
- Sidt2 (SID1 transmembrane family, member 2): Sidt2<tm1.1Hzha>/Sidt2<tm1.1Hzha> PMID:23776622
- Ffar4 (free fatty acid receptor 4): Ffar4<tm1.1Mbj>/Ffar4<tm1.1Mbj> PMID:24663807
- Kcnh6 (potassium voltage-gated channel, subfamily H (eag-related), member 6): Kcnh6<em1Jkya>/Kcnh6<em1Jkya> PMID:30590050
- Thra (thyroid hormone receptor alpha): Thra<tm1.1Fcas>/Thra<tm1.1Fcas> PMID:21914860

Further genes annotated to more specific terms (134):
Abhd6 Ace Adipoq Afmid Akap5 Aldh1b1 Alx3 Ank2 Anxa7 Aqp7 Arfgef3 Atf4 Atxn2 Bad Bmal1 C1qtnf5 C1qtnf9 Cacna1d Cacna1e Cadps2 Cartpt Ccdc80 Cdkal1 Ceacam2 Chgb
Chrm3 Cisd2 Clock Col5a3 Cyb5r4 Dhtkd1 Dpp4 E2f1 Eif2s1 Ero1b Esr2 Fam3b Fem1b Ffar1 Fkbp1b Foxa1 Gal Gem Ghrl Glis3 Gnao1 Gpd2 Gper1 Gpr142 Gpr27
Gpr68 Hadh Hint2 Hipk3 Hmga1 Hnf1a Hnf1b Hprt1 Il6 Ilrun Ins2 Insr Irs1 Irs2 Itpr1 Kcnb1 Kcnj11 Kcnk16 Kl Kmt2b Lpin1 Lrp5 Mafa Mapk13 Mapk8
Mir184 Mir375 Mpc2 Myrip Nampt Nkx2-2 Nkx6-1 Nnat Nnt Oprm1 Or12d17 P2ry14 Pask Pbx1 Pcsk2 Pde3b Pdx1 Pdzd2 Pfkm Pgr Phpt1 Pik3cb Pik3r1 Prkaa2 Prkcd
Prlr Rab37 Rapgef3 Rarres2 Rims2 Rnf213 Rph3al Rpl13a Rps6 Rps6kb1 Samd4 Sertad1 Sgms1 Sgpp2 Sirt1 Slc2a4 Slc30a8 Slc39a8 Slc8a1 Slc9b2 Sox4 Sphkap Sstr5 Stxbp3 Sytl1
Sytl4 Tcirg1 Tgfbi Tlr2 Trh Ucn3 Unc13a Uox Vamp4
